HP_BRONCHIECTASIS
Homo sapiens, MSigDB 2026.2.Hs, Human Phenotype Ontology

Bronchiectasis. Persistent abnormal dilatation of the bronchi owing to localized and irreversible destruction and widening of the large airways. [https://orcid.org/0000-0002-0736-9199]

Exact source: HP:0002110

Members (189):
DPP9, DNAAF3, SLC26A9, BLNK, IRF4, BTK, IRF8, BLM, POLA1, DNAH7, CEACAM6, DCTN4, GCLC, SCNN1G, STN1, POLD1, HMOX1, SFTPC, WFDC2, SLF2, RFX5, IGHM, SLC41A1, DNAH11, PI4KA,
SLC11A1, DNAAF11, BACH2, SLC34A2, SFTPA2, SLC6A14, DOCK8, CTLA4, TNFRSF9, KCNN4, TPP2, RPGR, SPAG1, STAT3, CFTR, MAGT1, ITPR3, RTEL1, RSPH3, RASGRP1, NBN, RIN2, OFD1, SASH3, DAW1,
RIPK1, ATM, DSP, HLA-DRB1, NCKAP1L, ODAD3, MPEG1, DNAAF5, GSTM3, RAC2, TNFRSF13C, ABCA3, UNC119, CCDC39, DCLRE1C, CARD11, SYK, ICOS, DNAL1, LRBA, IL6ST, DNAAF1, TRAF3, TNFRSF13B, BRWD1,
STX1A, RNU6ATAC, CD8A, WDR1, CR2, IGLL1, DRC4, LRRC56, HYDIN, PGM3, CD79B, POLD3, NME8, NME5, TTC12, EDNRA, SFTPA1, ELN, ODAD2, ZMYND10, POLE, STK36, DNAAF2, CCDC40, ATP11A,
TGFB1, DNAAF6, RSPH4A, CARD10, STX3, CD79A, IGHG2, SCNN1A, CLXN, ODAD4, TCF3, RSPH1, SCNN1B, PTCRA, MCIDAS, SERPINA1, DNAAF19, IKBKG, TERC, FOXJ1, PIK3R1, TAP1, ALDH18A1, CFAP54, ARL2BP,
MIF, NEK10, ODAD1, CXCR4, DNAJB13, PLD4, IRF9, NFKB1, SPI1, BTNL2, TET2, FNIP1, STAT1, FBLN5, EMILIN1, DNAAF4, PARN, DNAI2, DIAPH1, DNAH9, DRC1, CFAP221, CFAP74, NDUFA6, DNAH1,
DRC2, HFE, GAS2L2, B2M, TP73, NFKB2, SPEF2, TERT, FOXN1, CARMIL2, FAM13A, RSPH9, STK4, LAT, SLC9A3, IGKC, SLC29A3, CLCA4, ARHGEF1, C1QB, DNAI1, CD19, CFAP298, CFAP300, FCGR2A,
AGR2, TAP2, IL21R, CEACAM3, FLT3LG, IKZF2, ZNF341, DNMT3B, MUC5B, CCNO, MALT1, LRRC8A, DNAH5, PIK3CD
